Disease: Familial Atypical Multiple Mole-Melanoma
Species: Homo sapiens
Database: DisGeNET, all sources
UMLS: C0205747
Class: Neoplastic Process

Score 0.1 to 0.3 (1):
- CDKN2A (cyclin dependent kinase inhibitor 2A)

Score below 0.1, mostly text-mined (9):
- H3P10 (H3 histone pseudogene 10)
- BRCA1 (BRCA1 DNA repair associated)
- BRCA2 (BRCA2 DNA repair associated)
- APC (APC regulator of Wnt signaling pathway)
- CDK2 (cyclin dependent kinase 2)
- CMM (cutaneous malignant melanoma/dysplastic nevus)
- MSH6 (mutS homolog 6)
- STK11 (serine/threonine kinase 11)
- TP53 (tumor protein p53)
